GO term: GDP-mannose biosynthetic process
Species: Arabidopsis thaliana
Database: Gene Ontology annotations
Description: The chemical reactions and pathways resulting in the formation of GDP-mannose, a substance composed of mannose in glycosidic linkage with guanosine diphosphate.
Identifier: GO:0009298
Synonyms: GDP-mannose anabolism; GDP-mannose biosynthesis; GDP-mannose formation; GDP-mannose synthesis
Parent terms: is a nucleotide-sugar biosynthetic process; is a GDP-mannose metabolic process
Aspect: biological process
Evidence codes: IBA biological aspect of ancestor; IEA electronic annotation

Genes annotated directly (1):
- PMM (phosphomannomutase): involved in, IEA

Genes annotated directly: involved in, IEA; IBA (5):
AT3G55590, AT4G30570, CYT1, DIN9, MEE31
